# TCF21 (transcription factor 21)

Organism: Homo sapiens
Source: ChEA3 tissue library, upper GI
Content: genes co-expressed with the factor in samples of this tissue

Co-expressed genes (300):
MFAP4, SLITRK6, LUM, CDH11, FOXF1, NR2F1, COMMD6, RPL15, RPS15A, OLFML3, PCDH18, MAPK7, RPS25, DCN, IGDCC4, GPC3, LTBP4, COL16A1, RPS20, MDK, COL5A1, RPL24, LRRC17, SHISA3, RTL8C,
PLAC9, RPL34, RPS16, PTN, COL1A1, VCAM1, TMEM119, FBLN1, RPS27, RPS13, EMP3, RPS19, PCOLCE, RPL31, PLSCR4, SGCD, RPS12, RFTN2, RARRES2, RPL13A, RPL9P8, NKAIN4, RPLP2, MTRNR2L12, MEST,
SNAI2, LMO4, RPS29, RPL7, RPL11, RPL12P38, RPL27A, C1QTNF3, GLT8D2, ZNF334, RPL30, ELN, RPS27A, PMF1, CCDC68, SERPINE2, QPRT, SPARC, NACA4P, FOLH1, MMP2, RPL27, UBE2E3, RPS28, PMP22,
FBXL7, HOXA6, FXYD1, F10, RPL37A, CXCR5, GLI3, OST4, COL21A1, RPL22, P3H1, HNRNPDL, TMEM176B, ROBO2, GPR63, RECK, P3H4, RBP1, ALG6, MOCS1, EIF3F, FAU, BEX3, PEX2, COXFA4,
RPLP0P2, EFEMP2, CCDC152, COL14A1, TMEM98, SNRPE, HNRNPA1, NR2F2, TCEAL9, COL1A2, FKBP14, ZEB2, NLGN1, RPS2P7, LAPTM4A, RP11-492M23.2, RPL10, RHOBTB3, PABPC4L, SGCE, RPL35A, RPL18, IRF1, RPL3P4, HMGN1,
ATP5MG, TIMP1, COL13A1, RPS9, TBC1D3I, CALU, RPL5, RPS23, RPL41, CCDC8, IL11RA, RBIS, RPL36, CYTL1, CPXM1, CNTN5, SNRPD3, TWSG1, COIL, DNAJB4, PTCD1, SUMO2, NFIB, TSC22D1, PEG10,
EDIL3, MED30, CWC27, RP11-592N21.1, FRA10AC1, VSTM4, TNC, NAALAD2, MYDGF, RPS3AP25, DEMA1, BGLAP, COL9A1, PUS3, WDR83, BARX1, AC027612.6, RAB34, HCAR1, RPLP1, FSTL1, CRX, ISLR, GRIN3B, CPED1,
CCN1, DOC2A, DACH2, MAGED2, PLD3, LGALS1, PTGER1, FST, BTG3, FRZB, RPL36A, S1PR2, GUCY1B1, RFESD, CHRD, HOXB6, ISCA2, PHPT1, SPON2, ISL2, SEPTIN11, SLC35E2A, GPC6, PCDH7, CAMLG,
PES1P2, RPL19, FZD2, MMP23B, RPS15, PHYHD1, CEP57L1, SIPA1L2, NTF3, KMT2E, EIF1, SEPTIN7P2, RPL23, UQCRHL, FKBP7, CLEC11A, RPL39, DLC1, CD248, ROR2, SAP18, BMP4, RP11-114H7.1, LSM3, NDUFS4,
RP11-452N17.1, DLK1, SNRPF, NDUFAF4, BRF2, HCFC2, C1QTNF5, TRERF1, ENY2, RCN3, CTSC, SEMA3D, RPL9P3, CETN3, DOCK8-AS1, PLEKHH2, IGF1, BDNF, RPL7P33, SUPT4H1, ATP5PF, ST6GALNAC3, RP1-296G17.3, MEX3B, RP11-849F2.7,
AC092638.2, ADAM28, WDR41, EVA1B, C11orf96, RP11-20O24.1, PBX1, CAMK1, LSM8, SDC2, COPG2, PDE11A, NFIA, HIBCH, NLGN4X, F2R, RBMS2, NDN, ENDOV, EMSY, FGD1, LAMA4, RPS24, AC012314.1, AC012314.2,
AC012314.3, AC012314.4, AC012314.5, AC012314.6, DDR2, CTD-2192J16.15, PPP1R15A, ITK, ITM2A, MEIS2, RP11-560B16.5, ISL1, ZNF114, TASL, GPX8, LMF1, CDH7, ANKS1B, OR5T3, LDB2, NME4, RPS27P23, RCBTB2, THBS2, LSM6
